# regulation of mitotic cell cycle spindle assembly checkpoint

Organism: Dictyostelium discoideum
Source: Gene Ontology annotations
Aspect: biological process
Evidence codes: ISS sequence or structural similarity

Any process that modulates the rate, frequency, or extent of the mitotic cell cycle spindle assembly checkpoint, a cell cycle checkpoint that delays the metaphase/anaphase transition of a mitotic nuclear division until the spindle is correctly assembled and chromosomes are attached to the spindle.

Genes annotated directly (1):
- prpf4B (DYRK family protein kinase): involved in, ISS

Identifier: GO:0090266
Parent terms: is a regulation of mitotic nuclear division; is a regulation of mitotic sister chromatid separation; is a regulation of mitotic metaphase/anaphase transition; is a regulation of mitotic sister chromatid segregation; is a regulation of mitotic spindle checkpoint
Regulates: regulates mitotic spindle assembly checkpoint signaling
